# BESTROPHINOPATHY, AUTOSOMAL RECESSIVE

Organism: Homo sapiens
Source: DisGeNET, all sources
Class: Disease or Syndrome

Score 0.3 or more (1):
- BEST1 (bestrophin 1)

Score 0.1 to 0.3 (2):
FTH1, CRB1

Score below 0.1, mostly text-mined (14):
ACE, AGT, AGTR1, ATM, CAT, HSF2, NR3C2, REN, RPE65, VEGFA, FGF23, SLC33A1, GDF15, PGR-AS1

UMLS: C3888198
